Organism: Rattus norvegicus
Source: miEAA, miRWalk GO mature

microRNAs (7):
- rno-miR-192-5p
- rno-miR-200a-3p
- rno-miR-215
- rno-miR-429
- rno-miR-1-3p
- rno-miR-200b-3p
- rno-miR-200c-3p

microRNA set: GO0048598 embryonic morphogenesis
